7-hydroxycoumarin
Homo sapiens, DSigDB

Evidence: ChEMBL activity

Targets (1):
- HSD17B10 (hydroxysteroid 17-beta dehydrogenase 10): Potency 25118.9 nM
